Compound: PD084890
Species: Homo sapiens
Database: Probes & Drugs

Targets (28):
- AURKB (aurora kinase B): biochemical pActivity 8.05
- BLK (BLK proto-oncogene, Src family tyrosine kinase): biochemical pActivity 7.5
- CDK1 (cyclin dependent kinase 1): biochemical pActivity 7.8
- CDK8 (cyclin dependent kinase 8): biochemical pActivity 6.4
- EGFR (epidermal growth factor receptor): biochemical pActivity 6.04
- ERBB4 (erb-b2 receptor tyrosine kinase 4): biochemical pActivity 5.7
- FLT3 (fms related receptor tyrosine kinase 3): biochemical pActivity 6.28
- FYN (FYN proto-oncogene, Src family tyrosine kinase): biochemical pActivity 6.4
- GSK3A (glycogen synthase kinase 3 alpha): biochemical pActivity 5.54
- GSK3B (glycogen synthase kinase 3 beta): biochemical pActivity 5.4
- IKBKB (inhibitor of nuclear factor kappa B kinase subunit beta): biochemical pActivity 6.1
- IRAK4 (interleukin 1 receptor associated kinase 4): biochemical pActivity 6.48
- JAK3 (Janus kinase 3): biochemical pActivity 5.5
- KDR (kinase insert domain receptor): biochemical pActivity 5.96
- LCK (LCK proto-oncogene, Src family tyrosine kinase): biochemical pActivity 6.52
- LYN (LYN proto-oncogene, Src family tyrosine kinase): biochemical pActivity 6.9
- MAPK1 (mitogen-activated protein kinase 1): biochemical pActivity 6.56
- MAPK9 (mitogen-activated protein kinase 9): biochemical pActivity 6.1
- MARK2 (microtubule affinity regulating kinase 2): biochemical pActivity 7.1
- MARK3 (microtubule affinity regulating kinase 3): biochemical pActivity 7.0
- NTRK1 (neurotrophic receptor tyrosine kinase 1): biochemical pActivity 6.02
- NTRK2 (neurotrophic receptor tyrosine kinase 2): biochemical pActivity 5.4
- PDPK1 (3-phosphoinositide dependent protein kinase 1): biochemical pActivity 8.0
- PIM1 (Pim-1 proto-oncogene, serine/threonine kinase): biochemical pActivity 7.2
- PRKCD (protein kinase C delta): biochemical pActivity 5.5
- ROCK1 (Rho associated coiled-coil containing protein kinase 1): biochemical pActivity 7.4
- RPS6KA3 (ribosomal protein S6 kinase A3): biochemical pActivity 5.2
- STK3 (serine/threonine kinase 3): biochemical pActivity 7.4
